Gene set: cranial cartilage
Species: Danio rerio
Database: FishEnrichr library Phenotype GeneRIF Predicted zscore
Set type: genes predicted for the term from their co-expression with genes already linked to it

Genes (75):
fgfr2 col4a5 yap1 notch3 col4a6 sae1 lfng dld ptch2 ajuba ephb4b fgfr1a fzd2 smarca4a cxcl12b hoxc9a gli1 gli2b alcamb myf5 gpc4 ybx1 dlx2a vangl2 sec31a
igf2bp1 plod1a net1 nog1 cdh2 col18a1a fgf3 epha4a cnn2 lamb1a cemip2 hey1 pes1 gli2a foxc1a dlx5a fzd7a itga8 cdx4 meis3 dlx3b sox9a ackr3b serpinh1b nrarpa
sfrp5 cdon hapln1a selenoh ism1 wnt2 amotl2a pard6gb arf1 frem1b boc meox1 efnb2b fbn3 pcdh18b hoxd4a creb3l2 prickle1b rad21a lama1 id1 foxc1b znf503 ube2ib smo
